Organism: Caenorhabditis elegans
Source: WormBase phenotype annotations

Genes whose perturbation gives this phenotype (22):
- C06A5.13: (allele) WB:WBVar00248856
- cwn-2 (Protein Wnt-2): (allele) WBPaper00035405
- elp-1 (Echinoderm microtubule-associated protein-like elp-1;HELP domain-containing protein): (RNAi) WBPaper00034698
- myo-3 (Myosin-3): (allele) WB:WBVar00248743
- pat-2 (Integrin alpha pat-2): (RNAi) WBPaper00006281
- pat-3 (Integrin beta pat-3): (RNAi) WBPaper00006281
- tbx-8 (T-box transcription factor tbx-8): (RNAi) WBPaper00024194
- tbx-9 (T-box transcription factor tbx-9): (RNAi) WBPaper00024194
- tfg-1 (Protein tfg-1): (RNAi) WBPaper00032029
- tln-1 (FERM domain-containing protein;I/LWEQ domain-containing protein;Talin central domain-containing protein): (RNAi) WBPaper00006281
- tni-1 (Troponin I 1): (RNAi) WBPaper00025009
- tni-3 (Troponin I 3): (RNAi) WBPaper00025009
- unc-22 (Twitchin;non-specific serine/threonine protein kinase): (allele) WB:WBVar00142963; (allele) WB:WBVar00241657
- unc-27 (Troponin I 2): (RNAi) WBPaper00025009
- unc-43 (Calcium/calmodulin-dependent protein kinase II association-domain domain-containing protein;Calcium/calmodulin-dependent protein kinase type II): (allele) WBPaper00036766
- unc-60 (Actin-depolymerizing factor 2): (allele) WB:WBVar00143431
- unc-78 (Actin-interacting protein 1): (allele) WB:WBVar00143840
- unc-82 (Protein kinase domain-containing protein): (allele) WBPaper00035423
- unc-87 (Protein unc-87): (allele) WB:WBVar00143839
- unc-94 (Tropomodulin): (allele) WB:WBVar00248856
- unc-96 (CRE-UNC-96 protein): (allele) WB:WBVar00248853
- unc-98 (Zinc finger protein unc-98): (allele) WB:WBVar00248848

Further genes annotated to more specific terms (274):
abi-1, acs-20, act-1, act-2, act-3, ahsa-1, akt-1, aman-1, apy-1, arf-1, arx-4, asd-2, asps-1, atg-16.2, atn-1, azyx-1, bar-1, bltp-3B, bre-1, C05D9.3, C10E2.2, C27H6.9, C29F5.8, C33D9.13, C43E11.9,
C47B2.2, C50F2.4, C53B4.3, cdc-42, cdc-6, ceh-51, chp-1, clc-3, clp-1, clp-4, clp-6, clp-7, cnt-1, cpna-1, crml-1, crt-1, cst-1, cst-2, cua-1, cuc-1, cul-3, cutc-1, cyk-1, cysl-1, D1007.4,
D2030.3, daf-16, daf-18, daf-2, daf-41, deb-1, dep-1, dgk-2, dim-1, dyn-1, eat-18, eat-6, ebax-1, eftu-2, egl-15, egl-19, egl-20, egl-27, egl-3, egl-31, ehbp-1, elt-6, emb-4, emb-9, epi-1,
erm-1, exc-14, F20D12.7, F20D6.10, F22B5.10, F22F7.7, F32B5.7, F32F2.4, F42C5.9, F46F11.1, F47F2.1, F48E3.9, F52A8.1, F53E2.2, fat-3, fbxa-114, fbxl-1, fem-2, fhod-1, fln-2, gap-2, glb-10, glb-18, gldi-9, goa-1,
gst-12, gst-40, haf-2, hgap-2, hgo-1, his-37, hlh-1, hpo-28, ifa-1, ifa-3, imp-2, ina-1, inso-1, inx-15, itr-1, K05F1.13, K05F1.14, K11D9.5, kin-10, lam-1, lam-2, lect-2, let-60, let-75, lev-10,
lev-11, lgg-3, lim-9, lin-29, lmn-1, lron-12, mag-1, mbd-2, mdh-2, mei-1, mel-26, met-2, mir-356.1, mir-356.2, mon-2, mpk-1, mpst-1, mtm-3, mup-2, mup-4, ndus-8, nhr-40, nmy-2, nobh-1, nsf-1,
nssp-4, nstp-10, pab-1, pad-2, pals-22, pat-11, pat-12, pat-4, pat-6, pat-9, pcbd-1, pfn-3, phaf-1, phm-2, phm-3, pigo-1, plc-3, pmk-3, ppk-1, pqn-59, prmt-1, ptp-1, ptp-2, ptpn-22, pxl-1,
pyk-2, R02F2.7, R119.3, rab-8, rbm-26, rbm-34, repo-1, rha-2, rho-1, ric-7, rmd-2, rol-3, sacm-1L, sca-1, scc-2, sdn-1, sdz-4, sec-24.2, sem-5, slc-5A12, sma-1, smn-1, soc-2, sod-1, spv-1,
sqt-3, sti-1, sup-12, sur-2, swsn-7, T09A5.5, T10B11.6, T10B11.8, T14A8.2, T25G3.3, T27E9.2, tbc-7, tbce-1, tlf-1, tns-1, tnt-3, tomm-7, top-1, tpi-1, tra-3, tre-1, trpp-11, ttll-12, ttr-35, ttr-36,
ttr-6, ufbp-1, uig-1, unc-103, unc-105, unc-112, unc-120, unc-130, unc-15, unc-23, unc-26, unc-29, unc-32, unc-40, unc-45, unc-46, unc-49, unc-5, unc-52, unc-54, unc-59, unc-61, unc-62, unc-71, unc-73,
unc-84, unc-85, unc-89, unc-90, unc-95, unc-97, vab-10, vav-1, vpr-1, vps-11, vps-32.1, vps-33.1, W04A8.4, W04C9.4, wip-1, Y105C5A.1268, Y1A5A.1, ZC395.4, ZC487.1, ZK1236.12, ZK593.11, ztf-17, ztf-8, zyx-1

Phenotype: muscle cell morphology variant
Any variation in the morphological appearance of muscle cells compared to control animals.
Identifier: WBPhenotype:0000904
Parent terms: is a muscle system morphology variant; is a cell type morphology variant
Child terms with annotated genes: nonstriated muscle morphology variant (11); striated muscle morphology variant (281); myopodia present (12); muscle cell ultrastructure variant (3)
